Organism: Homo sapiens
Source: Probes & Drugs

Targets (5):
- ACVR1 (activin A receptor type 1): biochemical pActivity 7.66
- ACVR1B (activin A receptor type 1B): biochemical pActivity 5.86
- ACVRL1 (activin A receptor like type 1): biochemical pActivity 7.09
- BMPR1A (bone morphogenetic protein receptor type 1A): biochemical pActivity 7.05
- BMPR1B (bone morphogenetic protein receptor type 1B): biochemical pActivity 5.28

Compound: US9682983, 33
